UMP kinase activity
Sus scrofa, Gene Ontology annotations

Catalysis of the reaction: ATP + UMP = ADP + UDP.

Identifier: GO:0033862
Parent terms: is a nucleoside monophosphate kinase activity
Aspect: molecular function
Evidence codes: IBA biological aspect of ancestor; IEA electronic annotation

Genes annotated directly (3):
- A0A287AZQ6: enables, IBA
- CMPK2 (cytidine/uridine monophosphate kinase 2): enables, IEA
- CMPK1 (cytidine/uridine monophosphate kinase 1): enables, IBA; IEA
